atp metabolic process
Homo sapiens, Harmonizome dataset GO Biological Process Annotations 2015

The chemical reactions and pathways involving ATP, adenosine triphosphate, a universally important coenzyme and enzyme regulator. (Gene Ontology, GO_0046034)

Link: http://amigo.geneontology.org/amigo/term/GO:0046034
Set type: biological process

Genes (61):
- ATP6V1B2 (ATPase H+ transporting V1 subunit B2)
- PKLR (pyruvate kinase L/R)
- ATP5F1B (ATP synthase F1 subunit beta)
- ATP5MG (ATP synthase membrane subunit g)
- ATP5PO (ATP synthase peripheral stalk subunit OSCP)
- AK2 (adenylate kinase 2)
- ATP5F1C (ATP synthase F1 subunit gamma)
- VPS9D1 (VPS9 domain containing 1)
- ATP5PB (ATP synthase peripheral stalk-membrane subunit b)
- MT-ATP6 (mitochondrially encoded ATP synthase 6)
- AMPD3 (adenosine monophosphate deaminase 3)
- AK5 (adenylate kinase 5)
- NSF (N-ethylmaleimide sensitive factor, vesicle fusing ATPase)
- LDHC (lactate dehydrogenase C)
- NADK (NAD kinase)
- MT-CO1 (mitochondrially encoded cytochrome c oxidase I)
- ATP6V0A4 (ATPase H+ transporting V0 subunit a4)
- NIPSNAP2 (nipsnap homolog 2)
- TEFM (transcription elongation factor, mitochondrial)
- CHCHD10 (coiled-coil-helix-coiled-coil-helix domain containing 10)
- ATP5MC1 (ATP synthase membrane subunit c locus 1)
- ATP6V1B1 (ATPase H+ transporting V1 subunit B1)
- ENTPD5 (ectonucleoside triphosphate diphosphohydrolase 5)
- AK1 (adenylate kinase 1)
- SLC25A25 (solute carrier family 25 member 25)
- ADCYAP1 (adenylate cyclase activating polypeptide 1)
- ATP5MF (ATP synthase membrane subunit f)
- PRKAG2 (protein kinase AMP-activated non-catalytic subunit gamma 2)
- DMAC2L (distal membrane arm assembly component 2 like)
- ATP6V0A2 (ATPase H+ transporting V0 subunit a2)
- MSH2 (mutS homolog 2)
- UQCRB (ubiquinol-cytochrome c reductase binding protein)
- MT-ATP8 (mitochondrially encoded ATP synthase 8)
- ATP5PF (ATP synthase peripheral stalk subunit F6)
- ATP5F1A (ATP synthase F1 subunit alpha)
- UQCRC1 (ubiquinol-cytochrome c reductase core protein 1)
- ALDOA (aldolase, fructose-bisphosphate A)
- CTNS (cystinosin, lysosomal cystine transporter)
- STOML2 (stomatin like 2)
- FIGNL1 (fidgetin like 1)
- ATP6V1A (ATPase H+ transporting V1 subunit A)
- UQCRH (ubiquinol-cytochrome c reductase hinge protein)
- SLC25A13 (solute carrier family 25 member 13)
- SURF1 (SURF1 cytochrome c oxidase assembly factor)
- TGFB1 (transforming growth factor beta 1)
- AK9 (adenylate kinase 9)
- UQCRC2 (ubiquinol-cytochrome c reductase core protein 2)
- ATP5F1D (ATP synthase F1 subunit delta)
- BAD (BCL2 associated agonist of cell death)
- NDUFS1 (NADH:ubiquinone oxidoreductase core subunit S1)
- FXN (frataxin)
- ATP5PD (ATP synthase peripheral stalk subunit d)
- ATP5MC3 (ATP synthase membrane subunit c locus 3)
- ATP6V0A1 (ATPase H+ transporting V0 subunit a1)
- ATP7A (ATPase copper transporting alpha)
- GUK1 (guanylate kinase 1)
- ATP5ME (ATP synthase membrane subunit e)
- ATP5MC2 (ATP synthase membrane subunit c locus 2)
- TCIRG1 (T cell immune regulator 1, ATPase H+ transporting V0 subunit a3)
- ATP5MGL (ATP synthase membrane subunit g like)
- ATP5F1E (ATP synthase F1 subunit epsilon)
